Gene list: mullerian
Species: Homo sapiens
Database: Harmonizome dataset GeneRIF Biological Term Annotations
Set type: biological term
Association: gene-biological term associations from literature-supported statements describing functions of genes
Measurement: association by literature curation

Genes (27):
- AMH (anti-Mullerian hormone)
- AMHR2 (anti-Mullerian hormone receptor type 2)
- APLP2 (amyloid beta precursor like protein 2)
- BMPR1B (bone morphogenetic protein receptor type 1B)
- CDKN2A (cyclin dependent kinase inhibitor 2A)
- FLT1 (fms related receptor tyrosine kinase 1)
- GALT (galactose-1-phosphate uridylyltransferase)
- H19 (H19 imprinted maternally expressed transcript)
- HOXA10 (homeobox A10)
- HOXA11 (homeobox A11)
- KDR (kinase insert domain receptor)
- LHX1 (LIM homeobox 1)
- MED12 (mediator complex subunit 12)
- PAX2 (paired box 2)
- PAX8 (paired box 8)
- PBX1 (PBX homeobox 1)
- PRAME (PRAME nuclear receptor transcriptional regulator)
- RAB25 (RAB25, member RAS oncogene family)
- SHOX (SHOX homeobox)
- TBX6 (T-box transcription factor 6)
- TP53 (tumor protein p53)
- TSPY1 (testis specific protein Y-linked 1)
- WNT4 (Wnt family member 4)
- WNT5A (Wnt family member 5A)
- WNT7A (Wnt family member 7A)
- WNT9B (Wnt family member 9B)
- WT1 (WT1 transcription factor)
